Cell type: Basophil, Umbilical cord blood
Species: Homo sapiens
Database: CellMarker 2.0
Cell Ontology: CL:0000767
Papers: Method for umbilical cord blood-derived basophils by FCM. Hybridoma (2005) 2010 (PMID 20715997)
Tissue: Umbilical cord blood
Condition: normal

Marker genes (2):
- ENPP3 (ectonucleotide pyrophosphatase/phosphodiesterase 3): reported as CD203c; experiment (PMID 20715997)
- PTPRC (protein tyrosine phosphatase receptor type C): reported as CD45; experiment (PMID 20715997)
